POLR2K (Homo sapiens): relations recorded in curated interaction databases

POLR2K interacts with APP (BioGRID) [PMID 21832049]; ASNSD1 (BioGRID) [PMID 35271311]; ATF1 (BioGRID) [PMID 35271311]; BDP1 (BioGRID) [PMID 35271311]; BRCA1 (HPRD) [PMID 10725406]; BRD4 (BioGRID) [PMID 32416067]; BRF1 (BioGRID) [PMID 35271311]; BRWD3 (BioGRID) [PMID 35271311]; CCNH (IntAct) [PMID 33707221]; CDK7 (IntAct) [PMID 33707221]; CPSF6 (BioGRID) [PMID 35271311]; CRCP (IntAct/BioGRID) [PMID 24981860, 33558764, 33558766, 35271311]; CSNK2A1 (BioGRID) [PMID 35271311]; CSNK2A2 (BioGRID) [PMID 35271311]; CTDP1 (BioGRID) [PMID 35271311, 35831314]; DNAAF10 (BioGRID) [PMID 24981860, 35271311]; E2F1 (BIND) [PMID 12808131]; ELOA (BioGRID) [PMID 16957778]; ERCC2 (IntAct/DIP) [PMID 27193682, 33707221]; ERCC3 (IntAct/DIP) [PMID 27193682, 33707221]; ESR1 (BioGRID) [PMID 16957778]; ESR2 (BioGRID) [PMID 29509190]; FBXO7 (BioGRID) [PMID 27503909]; FUS (BioGRID) [PMID 35271311]; GPN1 (BioGRID) [PMID 35271311].
POLR2K interacts with GPN2 (BioGRID) [PMID 35271311]; GPN3 (BioGRID) [PMID 35271311]; GTF2A1 (IntAct/DIP) [PMID 27193682, 33707221]; GTF2A2 (IntAct/DIP) [PMID 27193682, 33707221]; GTF2B (IntAct/DIP/BioGRID) [PMID 27193682, 33707221, 35271311]; GTF2E1 (IntAct/DIP/BioGRID) [PMID 27193682, 33707221, 35831314]; GTF2E2 (IntAct/DIP/BioGRID) [PMID 27193682, 33707221, 35831314]; GTF2F1 (IntAct/DIP/BioGRID) [PMID 27193682, 33707221, 35271311, 35831314]; GTF2F2 (IntAct/DIP/BioGRID) [PMID 27193682, 33707221, 35271311, 35831314]; GTF2H1 (IntAct) [PMID 33707221]; GTF2H2 (IntAct/DIP) [PMID 27193682, 33707221]; GTF2H3 (IntAct/DIP) [PMID 27193682, 33707221]; GTF2H4 (IntAct/DIP) [PMID 27193682, 33707221]; GTF2H5 (IntAct/DIP) [PMID 27193682, 33707221]; H4C1 (BioGRID) [PMID 30804502]; H4C11 (BioGRID) [PMID 30804502]; H4C12 (BioGRID) [PMID 30804502]; H4C13 (BioGRID) [PMID 30804502]; H4C14 (BioGRID) [PMID 30804502]; H4C15 (BioGRID) [PMID 30804502]; H4C16 (BioGRID) [PMID 30804502]; H4C2 (BioGRID) [PMID 30804502]; H4C3 (BioGRID) [PMID 30804502]; H4C4 (BioGRID) [PMID 30804502]; H4C5 (BioGRID) [PMID 30804502].
POLR2K interacts with H4C6 (BioGRID) [PMID 30804502]; H4C8 (BioGRID) [PMID 30804502]; H4C9 (BioGRID) [PMID 30804502]; HNF4A (BIND) [PMID 14988562]; INIP (BioGRID) [PMID 35271311]; INTS1 (BioGRID) [PMID 35271311]; INTS10 (BioGRID) [PMID 35271311]; INTS11 (BioGRID) [PMID 35271311]; INTS12 (BioGRID) [PMID 35271311]; INTS13 (BioGRID) [PMID 35271311]; INTS14 (BioGRID) [PMID 35271311]; INTS2 (BioGRID) [PMID 35271311]; INTS3 (BioGRID) [PMID 35271311]; INTS4 (BioGRID) [PMID 35271311]; INTS5 (BioGRID) [PMID 35271311]; INTS6 (BioGRID) [PMID 35271311]; INTS6L (BioGRID) [PMID 35271311]; INTS7 (BioGRID) [PMID 35271311]; INTS8 (BioGRID) [PMID 35271311]; INTS9 (BioGRID) [PMID 35271311]; KGD4 (BioGRID) [PMID 35271311]; KPNA2 (BioGRID) [PMID 35271311]; KPNA3 (BioGRID) [PMID 35271311]; KPNB1 (BioGRID) [PMID 35271311]; MAF1 (BioGRID) [PMID 35271311].
POLR2K interacts with MED10 (IntAct/BioGRID) [PMID 15175163, 24981860, 33707221]; MED11 (IntAct) [PMID 33707221]; MED14 (IntAct/BioGRID) [PMID 24981860, 33707221, 35271311]; MED15 (IntAct) [PMID 33707221]; MED16 (IntAct) [PMID 33707221]; MED17 (IntAct/BioGRID) [PMID 24981860, 33707221]; MED18 (IntAct) [PMID 33707221]; MED19 (IntAct/BioGRID) [PMID 21729782, 24981860, 33707221, 35271311]; MED20 (IntAct/BioGRID) [PMID 24981860, 33707221]; MED21 (IntAct/BioGRID) [PMID 24981860, 33707221, 35271311]; MED22 (IntAct) [PMID 33707221]; MED23 (IntAct) [PMID 33707221]; MED24 (IntAct) [PMID 33707221]; MED25 (IntAct) [PMID 33707221]; MED26 (IntAct/BioGRID) [PMID 21729782]; MED27 (IntAct/BioGRID) [PMID 24981860, 33707221]; MED28 (IntAct/BioGRID) [PMID 24981860, 33707221]; MED29 (IntAct/BioGRID) [PMID 33707221, 35271311]; MED30 (IntAct) [PMID 33707221]; MED31 (IntAct/BioGRID) [PMID 33707221, 35271311]; MED4 (IntAct/BioGRID) [PMID 24981860, 33707221, 35271311]; MED6 (IntAct) [PMID 33707221]; MED7 (IntAct) [PMID 33707221]; MED8 (IntAct/BioGRID) [PMID 24981860, 33707221]; MED9 (IntAct/BioGRID) [PMID 33707221, 35271311].
POLR2K interacts with MNAT1 (IntAct/BioGRID) [PMID 33707221, 35271311]; MOV10 (BioGRID) [PMID 22658674]; MYC (BIND/BioGRID) [PMID 12808131, 35013218]; MYCN (BioGRID) [PMID 35013218]; MYZAP (BioGRID) [PMID 24981860, 33961781, 35271311]; NELFA (BioGRID) [PMID 35271311]; NELFB (BioGRID) [PMID 35271311]; NELFCD (BioGRID) [PMID 35271311]; NELFE (BioGRID) [PMID 35271311]; NEURL4 (IntAct) [PMID 29426014]; NR2C2 (BioGRID) [PMID 30463901]; PDRG1 (BioGRID) [PMID 24981860, 35271311]; PFDN2 (BioGRID) [PMID 35271311]; PFDN6 (BioGRID) [PMID 35271311]; PIH1D1 (BioGRID) [PMID 24981860]; PIK3C2A (BioGRID) [PMID 35271311]; POLR1A (IntAct/BioGRID) [PMID 24981860, 26496610, 35271311, 36271492]; POLR1B (BioGRID) [PMID 24981860, 35271311]; POLR1C (IntAct/BioGRID) [PMID 24981860, 26344197, 33558764, 33558766, 35271311]; POLR1D (IntAct/BioGRID) [PMID 24981860, 33558764, 33558766, 35271311]; POLR1E (BioGRID) [PMID 24981860, 35271311]; POLR1F (BioGRID) [PMID 35271311]; POLR1G (BioGRID) [PMID 24981860, 35271311]; POLR1H (BioGRID) [PMID 24981860]; POLR2A (IntAct/DIP/BioGRID/HPRD) [PMID 9201987, 10725406, 24981860, 26344197, 27193682, 33707221 and 2 more].
POLR2K interacts with POLR2B (IntAct/DIP/BioGRID/HPRD) [PMID 9201987, 10725406, 24981860, 26344197, 27193682, 33707221 and 2 more]; POLR2C (BIND/IntAct/DIP/BioGRID/HPRD) [PMID 9201987, 10725406, 24981860, 26344197, 27193682, 33707221 and 2 more]; POLR2D (BIND/IntAct/DIP/BioGRID/HPRD) [PMID 10567706, 10725406, 24981860, 27193682, 33707221, 35271311]; POLR2E (BIND/IntAct/DIP/BioGRID/HPRD) [PMID 9201987, 10725406, 24981860, 26344197, 27193682, 33558764 and 4 more]; POLR2F (IntAct/DIP/BioGRID/HPRD) [PMID 9201987, 10725406, 24981860, 26344197, 27193682, 33558764 and 3 more]; POLR2G (IntAct/DIP/BioGRID/HPRD) [PMID 9201987, 10725406, 24981860, 27193682, 33707221, 35271311 and 1 more]; POLR2H (BIND/IntAct/DIP/BioGRID/HPRD) [PMID 9201987, 10725406, 24981860, 26344197, 27193682, 33558764 and 4 more]; POLR2I (IntAct/DIP/BioGRID/HPRD) [PMID 10725406, 24981860, 26344197, 27193682, 33707221, 35271311]; POLR2J (IntAct/DIP/BioGRID/HPRD) [PMID 9201987, 10725406, 24981860, 27193682, 33707221, 33961781 and 1 more]; POLR2L (IntAct/DIP/BioGRID/HPRD) [PMID 10725406, 24981860, 27193682, 33558764, 33558766, 33707221 and 1 more]; POLR2M (BioGRID) [PMID 24981860, 33961781]; POLR3A (IntAct/BioGRID) [PMID 24981860, 33558764, 33558766, 35271311]; POLR3B (IntAct/BioGRID) [PMID 24981860, 33558764, 33558766, 33674783, 35271311]; POLR3C (IntAct/BioGRID) [PMID 33558764, 33558766, 35271311]; POLR3D (IntAct/BioGRID) [PMID 24981860, 33558764, 33558766, 35271311]; POLR3E (IntAct/BioGRID) [PMID 24981860, 26496610, 33558764, 33558766, 35271311]; POLR3F (IntAct/BioGRID) [PMID 33558764, 33558766, 35271311]; POLR3G (IntAct/BioGRID) [PMID 33558764, 33558766, 35271311]; POLR3GL (BioGRID) [PMID 35271311]; POLR3H (IntAct/BioGRID) [PMID 24981860, 33558764, 33558766, 35271311]; POLR3K (IntAct/BioGRID) [PMID 24981860, 33558764, 33558766, 35271311]; PPP2CA (BioGRID) [PMID 35271311]; PPP2R1A (BioGRID) [PMID 35271311]; PPP2R1B (BioGRID) [PMID 35271311]; PSMB9 (BioGRID) [PMID 16957778].
POLR2K interacts with RAF1 (BioGRID) [PMID 36244648]; RECQL5 (BioGRID) [PMID 24981860]; RPAP1 (BioGRID) [PMID 35271311]; RPAP2 (BioGRID) [PMID 24981860, 35271311]; RPAP3 (BioGRID) [PMID 24981860, 35271311]; RPRD1A (IntAct/BioGRID) [PMID 24981860, 35271311]; RPRD1B (BioGRID) [PMID 24981860, 35271311]; RPRD2 (BioGRID) [PMID 24981860]; RUVBL1 (BioGRID) [PMID 35271311]; RUVBL2 (BioGRID) [PMID 35271311]; RYBP (IntAct/BioGRID) [PMID 34316702]; SCAF1 (BioGRID) [PMID 24981860]; SCAF4 (BioGRID) [PMID 24981860]; SEM1 (BioGRID) [PMID 35271311]; SH3KBP1 (IntAct/BioGRID) [PMID 32296183]; SMYD3 (HPRD) [PMID 15235609]; SNRPA (BioGRID) [PMID 35271311]; SNRPB (BioGRID) [PMID 35271311]; SNRPC (BioGRID) [PMID 35271311]; SNRPF (BioGRID) [PMID 35271311]; SRC (BioGRID) [PMID 16957778]; SSRP1 (BioGRID) [PMID 35271311]; SUPT4H1 (BioGRID) [PMID 35271311]; SUPT5H (BioGRID) [PMID 35271311]; SUPT6H (BioGRID) [PMID 24981860, 35271311].
POLR2K interacts with TAF1 (BIND) [PMID 12808131]; TANGO6 (BioGRID) [PMID 35271311]; TBP (IntAct/DIP/BioGRID) [PMID 27193682, 33707221, 35271311]; TCEA1 (IntAct/DIP) [PMID 27193682]; TOP1 (BioGRID) [PMID 35271311]; TPT1 (BioGRID) [PMID 28846114]; TRMT1L (BioGRID) [PMID 35271311]; TTF2 (BioGRID) [PMID 35271311]; URI1 (BioGRID) [PMID 24981860, 35271311]; UVRAG (BioGRID) [PMID 35271311]; UXT (BioGRID) [PMID 24981860, 35271311]; XPO1 (BioGRID) [PMID 26673895]; ZNF655 (BioGRID) [PMID 35271311]; ZRANB1 (BioGRID) [PMID 35944360].
POLR2K is affected by magnesium(2+) (IntAct) [PMID 9852112, 14681455, 16769904, 30190596, 33558764, 35133940]; zinc(2+) (IntAct) [PMID 9852112, 14681455, 16769904, 23150253, 30190596, 33558764 and 2 more].
POLR2K is in a complex with BRCA1 (CORUM) [PMID 9159119, 10725406]; CRCP (IntAct) [PMID 14681455, 33558764, 35133940]; CTDP1 (CORUM) [PMID 15282305]; ERCC2 (CORUM) [PMID 9159119, 9305922]; ERCC3 (CORUM) [PMID 9159119, 9305922]; GTF2B (CORUM) [PMID 9159119, 9305922, 15282305]; GTF2E1 (CORUM) [PMID 9159119, 9305922]; GTF2E2 (CORUM) [PMID 9159119, 9305922]; GTF2F1 (CORUM) [PMID 9159119, 9305922, 15282305]; GTF2F2 (CORUM) [PMID 9159119, 9305922, 15282305]; GTF2H1 (CORUM) [PMID 9159119, 9305922]; GTF2H2 (CORUM) [PMID 9159119, 9305922]; GTF2H3 (CORUM) [PMID 9159119, 9305922]; GTF2H4 (CORUM) [PMID 9159119, 9305922]; MED21 (CORUM) [PMID 9159119]; POLR1A (IntAct) [PMID 14681455, 23150253, 34887565]; POLR1B (IntAct) [PMID 14681455, 23150253, 34887565]; POLR1C (IntAct) [PMID 14681455, 23150253, 33558764, 34887565, 35133940]; POLR1D (IntAct) [PMID 14681455, 23150253, 33558764, 34887565, 35133940]; POLR1E (IntAct) [PMID 14681455, 23150253, 34887565]; POLR1F (IntAct) [PMID 14681455, 23150253, 34887565]; POLR1G (IntAct) [PMID 14681455, 23150253, 34887565]; POLR1H (IntAct) [PMID 14681455, 23150253, 34887565]; POLR2A (IntAct/CORUM) [PMID 9159119, 9305922, 9852112, 10725406, 14681455, 15282305 and 2 more]; POLR2B (IntAct/CORUM) [PMID 9159119, 9305922, 9852112, 10725406, 14681455, 15282305 and 2 more].
POLR2K is in a complex with POLR2C (IntAct/CORUM) [PMID 9159119, 9305922, 9852112, 10725406, 14681455, 15282305 and 2 more]; POLR2D (IntAct/CORUM) [PMID 9159119, 9305922, 9852112, 10725406, 14681455, 15282305 and 2 more]; POLR2E (IntAct/CORUM) [PMID 9159119, 9305922, 9852112, 10725406, 14681455, 15282305 and 6 more]; POLR2F (IntAct/CORUM) [PMID 9159119, 9305922, 9852112, 10725406, 14681455, 15282305 and 6 more]; POLR2G (IntAct/CORUM) [PMID 9159119, 9305922, 9852112, 10725406, 14681455, 15282305 and 2 more]; POLR2H (IntAct/CORUM) [PMID 9159119, 9305922, 9852112, 10725406, 14681455, 15282305 and 6 more]; POLR2I (IntAct/CORUM) [PMID 9159119, 9305922, 9852112, 10725406, 14681455, 15282305 and 2 more]; POLR2J (IntAct/CORUM) [PMID 9159119, 9305922, 9852112, 10725406, 14681455, 15282305 and 2 more]; POLR2L (IntAct/CORUM) [PMID 9159119, 9305922, 9852112, 10725406, 14681455, 15282305 and 6 more]; POLR2M (IntAct) [PMID 14681455, 16769904, 30190596]; POLR3A (IntAct) [PMID 14681455, 33558764, 35133940]; POLR3B (IntAct) [PMID 14681455, 33558764, 35133940]; POLR3C (IntAct) [PMID 14681455, 33558764, 35133940]; POLR3D (IntAct) [PMID 14681455, 33558764, 35133940]; POLR3E (IntAct) [PMID 14681455, 33558764, 35133940]; POLR3F (IntAct) [PMID 14681455, 33558764, 35133940]; POLR3G (IntAct) [PMID 14681455, 33558764, 35133940]; POLR3GL (IntAct) [PMID 14681455, 33558764, 35133940]; POLR3H (IntAct) [PMID 14681455, 33558764, 35133940]; POLR3K (IntAct) [PMID 14681455, 33558764, 35133940]; RPAP1 (CORUM) [PMID 15282305]; TBP (CORUM) [PMID 9159119, 9305922].